Organism: Homo sapiens
Source: Harmonizome dataset HMDB Metabolites of Enzymes
Set type: metabolite
Association: protein-metabolite associations by manual literature curation
Measurement: association by literature curation

Genes (34):
- PNLIPRP1 (pancreatic lipase related protein 1)
- LIPC (lipase C, hepatic type)
- MOGAT1 (monoacylglycerol O-acyltransferase 1)
- LIPG (lipase G, endothelial type)
- APOB (apolipoprotein B)
- CPT1B (carnitine palmitoyltransferase 1B)
- LIPE (lipase E, hormone sensitive type)
- APOA5 (apolipoprotein A5)
- PNLIP (pancreatic lipase)
- MGLL (monoglyceride lipase)
- DGAT2 (diacylglycerol O-acyltransferase 2)
- LIPA (lipase A, lysosomal acid type)
- APOC3 (apolipoprotein C3)
- LPL (lipoprotein lipase)
- CETP (cholesteryl ester transfer protein)
- APOA1 (apolipoprotein A1)
- SLC27A1 (solute carrier family 27 member 1)
- PNPLA4 (patatin like domain 4, phospholipase and triacylglycerol lipase)
- DGAT1 (diacylglycerol O-acyltransferase 1)
- CEL (carboxyl ester lipase)
- CPT2 (carnitine palmitoyltransferase 2)
- APOE (apolipoprotein E)
- CPT1A (carnitine palmitoyltransferase 1A)
- LIPF (lipase F, gastric type)
- P4HB (prolyl 4-hydroxylase subunit beta)
- PLB1 (phospholipase B1)
- MOGAT2 (monoacylglycerol O-acyltransferase 2)
- PNPLA3 (patatin like domain 3, 1-acylglycerol-3-phosphate O-acyltransferase)
- PNLIPRP2 (pancreatic lipase related protein 2 (gene/pseudogene))
- MOGAT3 (monoacylglycerol O-acyltransferase 3)
- MTTP (microsomal triglyceride transfer protein)
- APOA4 (apolipoprotein A4)
- CD36 (CD36 molecule (CD36 blood group))
- CES1 (carboxylesterase 1)

Set: TG(18:1(11Z)/22:5(7Z,10Z,13Z,16Z,19Z)/22:2(13Z,16Z))
Link: http://www.hmdb.ca/metabolites/HMDB49650
